# RPMI6666

Organism: Homo sapiens
Source: Harmonizome dataset CCLE Cell Line Gene CNV Profiles
Set type: cell line
Association: gene-cell line associations by copy number variation of gene across cell lines
Measurement: copy number variation by microarray

disease: Hodgkins disease (Cell Line Ontology, CLO_0008870)

High copy number (4):
- FAM86B3P (family with sequence similarity 86 member B3, pseudogene)
- HYDIN (HYDIN axonemal central pair apparatus protein)
- SMAD4 (SMAD family member 4)
- FAM238C (family with sequence similarity 238 member C)

Low copy number (22):
C8orf88, AP3B1, NTN1, TRIM49B, BCR, TRIM64C, MYT1L, FUT8, AQP9, ZFAT, PITPNC1, ZNF132, KLF7, RET, PSG2, IP6K3, ALDH1A2, ADAM6, PLCL1, GABRB3, LOC646762, ATP13A4
